Organism: Mus musculus
Source: Mouse Genome Informatics, Mammalian Phenotype annotations of single-gene genotypes

Genes whose perturbation gives this phenotype (2):
- Nfkbia (nuclear factor of kappa light polypeptide gene enhancer in B cells inhibitor, alpha): Nfkbia<tm1.1Smiy>/Nfkbia<tm1.1Smiy> PMID:21333553
- Cd22 (CD22 antigen): Cd22<tm2Tft>/Cd22<tm2Tft> PMID:24344237

Phenotype: increased activation-induced B cell apoptosis
increased frequency of B cell apoptosis that occurs upon engagement of either the B cell receptor or CD40, but not both; the engagement leads to expression of fas or related receptors that make the B cell susceptible to fas-ligand mediated death
Identifier: MP:0010674
Synonyms: increased activated B cell apoptosis; increased activation-induced B-cell apoptosis; increased activation-induced cell death of B cells; increased activation-induced cell death of B lymphocytes; increased activation-induced cell death of B-cells; increased activation-induced cell death of B-lymphocytes
Parent terms: is a increased apoptosis; is a abnormal activation-induced B cell apoptosis
